ZNF571 (zinc finger protein 571)
Homo sapiens, ChEA3 tissue library, heart

Content: genes co-expressed with the factor in samples of this tissue

Co-expressed genes (300):
TPM3P9, ENPP7P8, ZKSCAN2, RPS3AP34, RP11-167N24.3, XKR5, MAK, TIAM2, FIRRM, BACH2, ATP6V0A2, ZNF462, HNRNPA1P14, ZNF134, ZNF552, RP11-317B17.4, NUP214, PSPC1, ZNF93, TET3, EMC3-AS1, ANKRD61, ZNF625, ZNF85, TLK2,
LHX4, CBX5, RP11-15H20.8, FGD6, TJP1, ENO1P2, SENP1, RP11-551G24.2, RP11-589M4.4, BTBD3, E2F8, CASP2, SPIN4, ZNF280B, ZNF43, TET1, TUBA1B, SGO1, PSMD10P1, ZNF701, ZNF852, DGKK, TTC34, RPL7P25, PRDM1,
NCBP3, CFL1P1, ZNF608, CCND2, ZNF124, FBXW8, SKA1, INTS4P1, RP11-8L18.2, PTMAP1, OFD1P17, ZNF708, TESPA1, ZNF714, KLF3P1, GLYATL1, NPAP1, ALOX12P2, MCM8, ZSWIM6, MRPL53P1, AC021876.4, POLD3, BEND3, SLC25A39P1,
NPM1P43, SIAH1, KSR2, RAD54L2, RSL24D1P8, REST, CSNK2A2, RP11-792A8.3, HMGB1P21, ZNF660, ZNF519, ARID2, SP1, RP11-453N18.1, OR7A5, STRBP, PRRC2C, LSM12P1, IGFL4, RP13-726E6.2, ASXL3, ZBTB39, RP11-420K14.6, MASP2, CEP152,
BRAP, LRRC37A9P, DYRK2, PRDM2, OPRM1, EPC1, BNIP3P27, DRC2, NUP155, RP1L1, GRK3, SYT10, RAD51AP1, PRIM1, SETP10, PAPOLB, PCDH7, SPDYE21, NUCLEOLINP1, TULP4, VN1R81P, QSER1, CSPP1, MLLT10, SIN3A,
RP11-175P13.3, SGPL1, RP11-113C12.4, EBLN2, RNFT2, STIL, FLRT3, NR6A1, RP4-800M22.2, CPAP, TIAM1, SIGLEC8, GRHL2, SOX5, RBL1, SCAF4, CNOT1, CIT, PROM1, NEMP1, RP11-49K24.5, TOX3, UGT1A1, POU2F1, RPL5P4,
STXBP4, AFF2, CTD-2339M3.1, FAM227A, RP11-677M14.6, NVL, CTD-2010I16.1, PABPC1P1, DTL, PHLPP2, DYNAP, AC007875.2, JTBP1, STAM, SLC17A8, H2AC16, ZNF549, EDRF1, FKBP1AP2, RP3-399J4.4, CECR7, KCNB1, H2BC12, HNF1B, CSE1L,
LRIG3, HNRNPU, BTBD18, RP11-62J1.3, MED13L, RP11-598P20.3, EP400, ZNF695, ZNF778, RPL7P26, SETD2, SASS6, ESR2, KIF24, HIVEP1, KDM6A, RP11-216N14.7, OTX1, AC243790.1, PHB1P19, RRM2, TRIM71, LAGE3P1, ANKEF1, EXPH5,
CENPN, ANKRD20A18P, ACVR2B, MDM4, DHX57, BICD1, RP11-139K1.2, TNRC6C, RIMKLBP1, SLCO4C1, COL19A1, NHSL2, ZC3H12B, KNOP1P2, KIAA1958, DDHD1, NUP153, DTNB, ZNF280C, BAZ1B, B3GALT5, DNMBP, CDC14A, RP11-201O14.1, KCNK10,
SMC1A, EXOSC10, RP11-214K3.5, PHB1P9, NIPBL, AC079807.3, ANKRD45, DDX18, BNIP3P39, DDI2, GPATCH2L, TTF2, MINAR1, CTC-421K24.1, ATXN2, ZSCAN25, RP11-330L19.2, CCDC77, USP6NL, CHMP1B2P, BTF3L4, STIM2, MTERF1, TXNP5, ATP5MFP6,
WRN, FZD5, KMT2A, IYD, FOLR1, TMEM254, RPL7P11, HELLS, NUP50, RP11-501C14.7, ZNF236, CCDC171, ZNF254, CFAP221, ZNF140, MCM9, ACSBG2, ZMYM4, RUNX1T1, BRIP1, ARHGAP32, BRI3BPP1, SLX4IP, ZNF623, CTC-260E6.7,
SIMC1, ENPP7P5, SAP130, FAM149B1, HELB, GSTO2, RP11-332O19.2, DCP1B, USP51, HACD3, EFCAB5, ZBED3, TCF7L2, KIF23, PRKAB1, ZBTB35, KIF18A, SOFU1, RFWD3, MIS12, LRRC37B, DNAJB7, STOX1, AC004076.7, RP11-333E13.2
